# Chromosome 33

Organism: Gallus gallus
Source: miEAA, miRBase Chromosomes mature

microRNAs (12):
gga-miR-7477-3p, gga-miR-10c-5p, gga-miR-7477-5p, gga-miR-1668-5p, gga-miR-196-5p, gga-miR-148b-5p, gga-miR-1668-3p, gga-miR-10c-3p, gga-miR-12267-5p, gga-miR-2130, gga-miR-12267-3p, gga-miR-148b-3p
